microRNA set: AAGACUC
Species: Homo sapiens
Database: miEAA, miRBase Seed family mature

microRNAs (1):
- hsa-miR-4432
